# multicellular organismal locomotion (GO:0071965)

Organism: Mus musculus
Source: miEAA, GO Annotations indirect mature

microRNAs (4):
mmu-miR-135a-5p mmu-miR-135b-5p mmu-miR-335-3p mmu-miR-543-3p
